DisGeNET Gene-Disease Associations
Organism: Homo sapiens
Source: Harmonizome
Gene-disease associations sourced from curated repositories, GWAS catalogues, animal models and the scientific literature

## Abnormal Platelet Shape
A deviation from the normal discoid platelet shape. (Human Phenotype Ontology, HP_0012524)
Genes: MYH9

## Chops Syndrome
Genes: AFF4

## Cadasilm
Genes: HTRA1, NOTCH3

## Cerebellitis
Genes: GLUD2, GRIN2B

## Chancroids
Genes: CCR4, HSPD1, IL10

## Astroblastoma
Genes: BRAF, CD34, IDH1, MN1, OLIG2, RBM10

## Acromelia
Genes: TRIP11

## Acrogeria
Genes: COL3A1

## Coproporphyria
Genes: CPOX

## Capillariasis
A parasitic helminthiasis infectious disease that involves infection of the intestine, liver and lungs caused by Capillaria species. (Human Disease Ontology, DOID_12474)
Genes: MT-CO1

## Chondrosis
Genes: ADIPOQ, RETN, SMAD1

## Appendicolith
Genes: CRP

## Depersonalization
Genes: BDNF, CAPS, HTR2A

## Cryptotia
Genes: FREM2

## Bandemia
Genes: CRP

## Angiolipoma
A lipoma that is a painful subcutaneous nodule, having all other features of a typical lipoma. (Human Disease Ontology, DOID_3616)
Genes: FLCN, FOLH1, PRKD2

## Bainbridge-Ropers Syndrome
Genes: ASXL3

## Dichromacy
Genes: OPN1SW

## Bacterascites
Genes: CCHCR1, NOD2, SELENBP1, SHBG

## Sensory Processing Disorder
Genes: PYCARD, STS

## Collapsed Lung
Genes: TNF

## Algophobia
Genes: BDNF, COMT, IL1B, LTBP3, MC1R, OPRM1

## Bunion
Genes: TNF

## Bejel
Genes: NR4A3, PLAT

## Besnoitiasis
Genes: RAB9A

## Apudoma
Genes: PPY

## Acroparesthesia
Genes: AGA, GLA, SFN

## Angioectasia
Genes: SST

## Coxitis
Genes: HLA-DPB1, TNF

## Bamforth Syndrome
Genes: BCHE, FOXE1, MSX1, TG, TGFB3, TPO

